YD38
Homo sapiens, Harmonizome dataset CCLE Cell Line Gene Mutation Profiles

cell line derived from upper_aerodigestive_tract (Cancer Cell Line Encyclopedia)

Set type: cell line
Association: gene-cell line associations by mutation of gene in cell line
Measurement: gene mutation by hybrid capture sequencing

Genes (108):
VEGFC, PRKDC, FN1, AAK1, MAP3K5, EPHA3, ALS2, DAB1, NFIA, CXCL12, PIK3CD, NCAM1, TGFB2, ETV1, ITPR2, LATS2, TEC, TNIK, PIK3C2A, PGR, PRKCA, RPS6KB1, CHD9, SSU72, TP53,
KIAA1549, KLK7, NR1H2, UNC79, CYFIP1, PIK3C2G, CTNNA2, DICER1, CHD8, PMS1, NPR1, FLI1, MAF, BRSK1, TAF1L, MAP3K1, EIF2AK4, MAP3K14, ARNT, DLC1, GUCY2F, ROBO1, ADAMTS19, DNMT3B, ALPK2,
TTN, CASP2, DMPK, CTBP1, PAX5, TNRC6B, TMPO, GRIK1, EHBP1, MYLK, BRSK2, PAX3, EIF2AK1, ALPK1, KALRN, CYB5R4, EGF, NPRL2, TRRAP, HERC2, HNF1A, RECQL4, PTPRC, COL3A1, PER1,
LIMK2, MAML3, NSD1, ATM, NF1, MARK4, TMPRSS2, RPGRIP1, EPHA6, PTPN22, HIF1A, CDK11B, ADAM28, FGFR3, PRKACG, APAF1, ADGRG4, PDE4DIP, PHF3, GRIA3, NUAK2, TTBK1, PLCB2, TGS1, HIPK4,
FBN2, STK31, STK25, AURKC, CLTCL1, PATZ1, PCDH15, AKAP6
